Organism: Homo sapiens
Source: Harmonizome dataset Reactome Pathways 2024
Set type: pathway
Association: protein-pathway associations from curated pathways
Measurement: association by literature curation

Genes (30):
CUL4A, CUL4B, DDB1, DTL, PCNA, POLD1, POLD2, POLD3, POLD4, POLE, POLE2, POLE3, POLE4, RAD18, RBX1, RFC1, RFC2, RFC3, RFC4, RFC5, RPA1, RPA2, RPA3, RPS27A, UBA52,
UBB, UBC, UBE2B, USP1, WDR48

Gene set: Recognition of DNA damage by PCNA-containing replication complex
Link: https://reactome.org/PathwayBrowser/#/R-HSA-110314
